# Patent urachus

Organism: Homo sapiens
Source: Human Phenotype Ontology gene annotations

Persistence of the urachal canal resulting in a canal between the bladder and the umbilicus.

Genes with this phenotype in their diseases (3):
- ITGAV (integrin subunit alpha V): immune dysregulation, neurodevelopmental defects, and colitis (OMIM:621375, 1/2)
- MYRF (myelin regulatory factor): cardiac-urogenital syndrome (OMIM:618280, 1/2)
- NDUFB8 (NADH:ubiquinone oxidoreductase subunit B8): mitochondrial complex I deficiency, nuclear type 32 (OMIM:618252, 1/2)

Identifier: HP:0010479
Synonyms: Persistent urachus
Parent terms: is a Abnormality of the urachus
